hexose biosynthetic process
Homo sapiens, Harmonizome dataset GO Biological Process Annotations 2023

The chemical reactions and pathways resulting in the formation of hexose, any monosaccharide with a chain of six carbon atoms in the molecule. (Gene Ontology, GO_0019319)

Link: http://amigo.geneontology.org/amigo/term/GO_0019319
Set type: biological process
Association: gene-biological process associations from curated gene annotations
Measurement: association by literature curation

Genes (36):
- AKR1B1 (aldo-keto reductase family 1 member B)
- ATF4 (activating transcription factor 4)
- CHST15 (carbohydrate sulfotransferase 15)
- CRTC2 (CREB regulated transcription coactivator 2)
- CRY1 (cryptochrome circadian regulator 1)
- ENO1 (enolase 1)
- ENO2 (enolase 2)
- ENO3 (enolase 3)
- FBP1 (fructose-bisphosphatase 1)
- G6PC1 (glucose-6-phosphatase catalytic subunit 1)
- G6PC2 (glucose-6-phosphatase catalytic subunit 2)
- G6PC3 (glucose-6-phosphatase catalytic subunit 3)
- GPI (glucose-6-phosphate isomerase)
- KHSRP (KH-type splicing regulatory protein)
- KRT17 (keratin 17)
- MDH1 (malate dehydrogenase 1)
- MDH2 (malate dehydrogenase 2)
- PCK1 (phosphoenolpyruvate carboxykinase 1)
- PCK2 (phosphoenolpyruvate carboxykinase 2, mitochondrial)
- PER2 (period circadian regulator 2)
- PFKFB1 (6-phosphofructo-2-kinase/fructose-2,6-biphosphatase 1)
- PGAM1 (phosphoglycerate mutase 1)
- PGAM2 (phosphoglycerate mutase 2)
- PGK1 (phosphoglycerate kinase 1)
- PGK2 (phosphoglycerate kinase 2)
- PGM1 (phosphoglucomutase 1)
- POLR2D (RNA polymerase II subunit D)
- PPARGC1A (PPARG coactivator 1 alpha)
- SLC25A1 (solute carrier family 25 member 1)
- SLC25A10 (solute carrier family 25 member 10)
- SLC25A12 (solute carrier family 25 member 12)
- SLC25A13 (solute carrier family 25 member 13)
- SLC37A4 (solute carrier family 37 member 4)
- SLC39A14 (solute carrier family 39 member 14)
- SORD (sorbitol dehydrogenase)
- TPI1 (triosephosphate isomerase 1)
